microRNA set: RN7SL800P
Species: Homo sapiens
Database: miEAA, NPInter precursor

microRNAs (1):
hsa-mir-6838
